# tRNA-splicing ligase complex

Organism: Danio rerio
Source: Gene Ontology annotations
Aspect: cellular component
Evidence codes: IBA biological aspect of ancestor; IEA electronic annotation; ISS sequence or structural similarity

A protein complex that catalyzes the ligation of cleaved pre-tRNAs by directly joining spliced tRNA halves to mature-sized tRNAs by incorporating the precursor-derived splice junction phosphate into the mature tRNA as a canonical 3',5'-phosphodiester.

Genes annotated directly (6):
- rtcb (RNA 2',3'-cyclic phosphate and 5'-OH ligase): part of, IEA; ISS; IBA
- tslig1 (tRNA splicing ligase complex subunit 1): part of, ISS; IBA
- tslig3a (tRNA splicing ligase complex subunit 3A): part of, IBA
- im:7138535 (im:7138535): part of, IBA
- rtraf (RNA transcription, translation and transport factor): part of, ISS; IBA
- si:dkeyp-118h3.6 (si:dkeyp-118h3.6): part of, IEA; ISS; IBA

Identifier: GO:0072669
Synonyms: tRNA splicing ligase complex
Parent terms: is a intracellular protein-containing complex; is a catalytic complex
